Organism: Homo sapiens
Source: Enrichr library GO Biological Process 2026
Set type: genes annotated to a Gene Ontology biological process
Resource: http://www.geneontology.org/

Genes (24):
C9orf78, CACTIN, CLNS1A, CWC15, DCPS, DDX23, NCBP2, PRPF39, PRPF8, PSIP1, RBM22, SART1, SDE2, SF1, SF3B1, SFSWAP, SLU7, SNRNP200, SNRPC, SRSF1, SRSF12, WBP4, YJU2, YJU2B

Gene set: MRNA Cis Splicing, via Spliceosome (GO:0045292)
